Organism: Mus musculus
Source: DoRothEA, low-confidence levels D and E
Confidence scale: A (highest, curated) to E (lowest, predicted from motifs or co-expression)

Confidence E, positive mode of regulation (39):
- Adnp (activity-dependent neuroprotective protein)
- Atxn7l3b (ataxin 7-like 3B)
- Cdk13 (cyclin dependent kinase 13)
- Coa7 (cytochrome c oxidase assembly factor 7)
- Dhx33 (DEAH-box helicase 33)
- Fancf (Fanconi anemia, complementation group F)
- Gtf3c4 (general transcription factor IIIC, polypeptide 4)
- Lcmt2 (leucine carboxyl methyltransferase 2)
- Lins1 (lines homolog 1)
- Map10 (microtubule-associated protein 10)
- Mars2 (methionine-tRNA synthetase 2 (mitochondrial))
- Mrm2 (mitochondrial rRNA methyltransferase 2)
- Mterf1a (mitochondrial transcription termination factor 1a)
- Mterf1b (mitochondrial transcription termination factor 1b)
- Polr1b (polymerase (RNA) I polypeptide B)
- Qtrt2 (queuine tRNA-ribosyltransferase accessory subunit 2)
- Ranbp6 (RAN binding protein 6)
- Rpl7l1 (ribosomal protein L7-like 1)
- Stard7 (StAR related lipid transfer domain containing 7)
- Tbp (TATA box binding protein)
- Trmt5 (TRM5 tRNA methyltransferase 5)
- Twnk (twinkle mtDNA helicase)
- Utp25 (UTP25 small subunit processome component)
- Xpo4 (exportin 4)
- Zbed4 (zinc finger, BED type containing 4)
- Zbtb39 (zinc finger and BTB domain containing 39)
- Zfp105 (zinc finger protein 105)
- Zfp3 (zinc finger protein 3)
- Zfp317 (zinc finger protein 317)
- Zfp329 (zinc finger protein 329)
- Zfp558 (zinc finger protein 558)
- Zfp65 (zinc finger protein 65)
- Zfp78 (zinc finger protein 78)
- Zfp94 (zinc finger protein 94)
- Zfp956 (zinc finger protein 956)
- Zfy1 (zinc finger protein 1, Y-linked)
- Zfy2 (zinc finger protein 2, Y-linked)
- Zik1 (zinc finger protein interacting with K protein 1)
- Zscan25 (zinc finger and SCAN domain containing 25)

Transcription factor: Zfp551 (zinc finger protein 551)
